Organism: Gallus gallus
Source: Gene Ontology annotations
Aspect: molecular function
Evidence codes: IEA electronic annotation; ISS sequence or structural similarity

Genes annotated directly (3):
- A0A8V0YVC0: enables, IEA
- HMGB1 (high mobility group box 1): enables, ISS
- PARP1 (poly(ADP-ribose) polymerase 1): enables, IEA

GO term: non-sequence-specific DNA binding, bending
The activity of binding selectively and non-covalently to DNA in a sequence-independent manner and distorting the original structure of DNA, typically a straight helix, into a bend, or increasing the bend if the original structure was intrinsically bent due to its sequence.
Identifier: GO:0044378
Synonyms: DNA bending involving non-sequence-specific DNA binding
Parent terms: is a DNA binding, bending
